Factor: ZNF426 (zinc finger protein 426)
Species: Homo sapiens
Database: GTRD 20.06
Method: at least one ChIP-seq meta-cluster of the factor in the promoter, -1000 to +100 bp from the transcription start site

Bound genes (277):
MIR4510, ENSG00000221753, ELAC2, ENSG00000228191, WNT8A, AC138904.3, SLC22A11, ENSG00000253429, FCHO2, TNFRSF10B, YEATS2, LOC100419977, LOC124903956, RORA, NAPSA, LINC02576, HAPLN2, PLA2G15, ZNF675, UTP4, ENSG00000240052, ENSG00000271113, NFYC, FMN2, GXYLT2,
GDPD5, PPATP1, ITIH3, EIF3F, AL078604.2, LIPA, GIT2, ACER3, RF02164, GDI2, FRMD7, LINC01485, CFAP299, TPRXL, LINC00581, CROCCP3, RPL36, Y_RNA, CDK4, MB, ST7L, DUS2, SLC25A16, SDAD1P3, ENSG00000253843,
DHTKD1, ANGPTL6, ENSG00000279524, ENSG00000244561, KRT18P45, ENSG00000279095, TNFRSF12A, ENSG00000213187, LOC105374235, SNAP25, ENSG00000280298, FES, TOP3B, TRPM6, ARMH3, C1orf87, SLFN12, SMCR2, SOX9-AS1, DAZAP2, MLST8, TMEM98, KAT8, SLC6A1, SAMD13,
ENSG00000254929, NUCB1-AS1, ITGAM, RN7SL93P, LUZP1, TRPV1, CENPV, PLA2G4C, ENSG00000267321, CYP1B1-AS1, QSER1, AP1S3, ENSG00000256582, RNU6-166P, MTND1P14, SSX7, OR7A17, PPP1R42, GALNTL5, ENSG00000228665, MIR3162, CELF2-AS2, CAPN9-AS1, ENSG00000228285, AC009034.1,
LOC105376034, COQ10A, RNU6-1003P, RN7SKP270, ENSG00000240197, CNDP2, SPMIP10, STX4, CDCA7P1, BORCS6, NPAT, ENSG00000271900, MACC1-OT1, TRIM55, LOC107985792, LOC124900525, EXOSC2, RNU6-612P, LOC124900422, ENSG00000265883, HNRNPMP2, ASS1P5, ENSG00000273988, ENSG00000279220, AP001972.1,
LOC100288637, GTF2I, PTPN2, DRC2, ENSG00000229468, ENSG00000234336, CTNNA2, AC025277.1, VOPP1, MIR764, NOL6, MIX23, PVT1, ENSG00000261332, MIR3611, AC135457.1, ENSG00000231484, TTC1, ENSG00000271269, RNU6-916P, YAP1P1, PTK2B, OR1X5P, CWC25, UMOD,
LTK, SRRM2-AS1, SH2B3, RND1, MTO1, Metazoa_SRP, ENSG00000214886, ARPC1A, LINC00929, ENSG00000206120, RNA5SP474, TRIM15, TGFB1, ENSG00000273997, DRC4, ENSG00000234064, RNU1-141P, OR1X1P, AC135050.5, SRSF8CP, ENSG00000232230, NLE1, AL139099.2, RNU4-62P, ILDR1,
RB1CC1, AURKB, HEBP2, MTFMT, AKAP9, RN7SL344P, SPATS2L, AC005393.1, GABARAPL3, ENSG00000232879, ENSG00000280202, IGSF21, LINC01235, NPLOC4, VPS39, ZEB2P1, ENSG00000233200, CCDC40, ENSG00000229421, SHOC1, RRN3P1, GLG1, ENSG00000235819, IL16, AL121890.2,
ENSG00000279631, AP003171.1, FABP5P3, LYN, RPL32P27, LOC100422497, MIR3908, ENSG00000278883, ACACA, TCEAL8P1, LOC124900208, CCNB3, ATP9B, ANGEL1, AC005086.2, ENSG00000219391, MCTS1, LOC124902108, ENSG00000279849, ENSG00000236538, SDC4, ENSG00000270682, ENSG00000225522, PPIP5K2, SPEG,
PCBP1-AS1, DNAI4, RNU6-386P, ALDOA, C6orf141, LPGAT1, TTLL13, RNU6-1340P, DAGLB, MED21, GC, ESPN, RNU6-847P, FOXP1-AS1, ENSG00000226881, ENSG00000250166, AL353626.1, MAP4K5, ENSG00000258482, MIR3529, CEACAM21, PFAS, TNRC18, SRRM2, AGMAT,
AC106872.9, ENSG00000231302, BBLNP1, RPS20P17, CD160, SYCE2, ENSG00000254596, COPS3, LINC01641, PMM1, Z98941.1, AGAP5, DDX46, AC103739.2, ADA, RFC1, CXXC1, JHY, AC103925.1, CASD1, ENSG00000268889, MORF4L1P5, CLDN23, ENSG00000255951, SCN3B,
OR5AQ1P, AL022334.2
